Organism: Caenorhabditis elegans
Source: WormBase anatomy annotations

Genes expressed here (1):
- sem-2 (Transcription factor sem-2): WBPaper00038130

Structure: M.vlpaaaa
post-embryonic cell of pedigree M.vlpaaaa
Identifier: WBbt:0007186
Parent terms: is a post-embryonic cell
